GAD Gene-Disease Associations
Organism: Homo sapiens
Source: Harmonizome
Gene-disease associations curated from genetic association studies

anthropometry: SGCD
  Anthropometry is a measurement of the size, weight, and proportions of the human or other primate body. (Experimental Factor Ontology, EFO_0004302)
genotoxicity: MTHFR, MTRR
f-18 fluorodeoxyglucose: EGFR
  disease cluster belonging to disease group cancer (Genetic Association Database)
smoking dependence: CD14
  disease cluster belonging to disease group chemdependency (Genetic Association Database)
cornea: COL5A1, FAM13A, MTARC2
  The transparent part of the coat of the eyeball that covers the iris and pupil and admits light to the interior. (BRENDA Tissue and Enzyme Source Ontology, BTO_0000286)
health perception: OPRM1
  disease cluster belonging to disease group psych (Genetic Association Database)
hyponatremia; osteoporosis: TRPV4
  disease cluster belonging to disease group unknown (Genetic Association Database)
advanced retinopathy of prematurity: NDP
  disease cluster belonging to disease group vision (Genetic Association Database)
musical aptitude: AVPR1A, COMT, DRD2, SLC6A4, TPH1
difference in height: VDR
  disease cluster belonging to disease group other (Genetic Association Database)
elite atheletes: ACE, ACTN3, AGTR1, NFE2L2, PPARD, PPARGC1A
  disease cluster belonging to disease group other (Genetic Association Database)
altitude sickness;: ACE, HIF1A, NOS3, VHL
giant cell arteritis.: NOS3
  OMIM mapping confirmed by DO. [LS]. (Human Disease Ontology, DOID_13375)
meniere's disease: KCNE1, KCNE3
  A vestibular disease characterized by vertigo, low-pitched tinnitus and hearing loss. (Human Disease Ontology, DOID_9849)
neurocognitive decline: ITGB3
  disease cluster belonging to disease group aging (Genetic Association Database)
acetylcholinesterase; paraoxonase: ACHE, PON1
  disease cluster belonging to disease group unknown (Genetic Association Database)
pef: ADRB2
  disease cluster belonging to disease group other (Genetic Association Database)
energy expenditure: ADRB3
gambling behaviour: DRD1, DRD2, DRD3
  An activity distinguished primarily by an element of risk in trying to obtain a desired goal, e.g., playing a game of chance for money. (Experimental Factor Ontology, EFO_0004699)
pancreas adenocarcinomas: BRCA1, BRCA2, CDKN2A, CHEK2, SMAD4, TP53
  disease cluster belonging to disease group cancer (Genetic Association Database)
stature among african pygmies: IGF1
  disease cluster belonging to disease group other (Genetic Association Database)
erythema; sunburn: GSTM1, GSTT1
  disease cluster belonging to disease group unknown (Genetic Association Database)
total ige. eosinophilia. drs: EDN1
  disease cluster belonging to disease group immune (Genetic Association Database)
anril expression: CDKN2A, CDKN2B, CDKN2B-AS1
  disease cluster belonging to disease group unknown (Genetic Association Database)
liver cirrhosis; schistosomiasis: CCN2
  disease cluster belonging to disease group unknown (Genetic Association Database)
chemokine ccl2: ACKR1, CADM3, DLG2, FCER1A
  disease cluster belonging to disease group immune (Genetic Association Database)
hypertriglyceridemia; pancreatitis: APOA5, APOE
  disease cluster belonging to disease group metabolic (Genetic Association Database)
hyperkeratosis: CAT, ERCC2, MPO
  Hyperkeratosis is thickening of the outer layer of the skin, the stratum corneum, which is composed of large, polyhedral, plate-like envelopes filled with keratin which are the dead cells that have migrated up from the stratum granulosum. (Human Phenotype Ontology, HP_0000962)
neurohypophyseal diabetes insipidus: AVP, NLRP3
  OMIM mapping confirmed by DO. [SN]. (Human Disease Ontology, DOID_12388)
harm avoidance behaviour in an elderly population.: SLC6A4
  disease cluster belonging to disease group aging (Genetic Association Database)
